# SZT2-AS1

Organism: Homo sapiens
Source: miEAA, NPInter mature

microRNAs (13):
hsa-miR-219a-5p, hsa-miR-3184-3p, hsa-miR-378a-5p, hsa-miR-378b, hsa-miR-378c, hsa-miR-378d, hsa-miR-378e, hsa-miR-378f, hsa-miR-378h, hsa-miR-378i, hsa-miR-422a, hsa-miR-489-3p, hsa-miR-665
